PMC8197616-mmc6.xlsx-miRNA-UP Regulated DEGs net-Unnamed 1
Homo sapiens, Enrichr library Rummagene signatures

Study: PMC8197616
Set type: gene sets mined from supplementary tables of open-access papers
Resource: https://rummagene.com/

Labelled up (413):
GTPBP2, PEDS1, STK10, SH3PXD2B, MLLT11, ACLY, HK2, CDC25B, TGM1, BPGM, MYO1C, BTG3, S100A9, TAP1, PLAU, NAA10, E2F4, LGALS9C, IFI27L1, S100A8, ARHGEF2, IFIT2, C3, RELB, IFI27,
GBP1, ETS1, OTUB2, SAMD4A, MYO1B, IL1B, HAS3, TNF, KYNU, S100A7P3, RAB11FIP1, TPTEP2-CSNK1E, EIF2AK2, UQCRB, PRELID1, TNFRSF10B, IRF9, INHBA, FGG, HSP90B1, SUSD6, PLK3, SH3KBP1, ADAM19, SLC6A14,
TFPI2, ISG15, CCL20, ANXA3, MFSD2A, TUBB3, PPP1R15A, FGB, NFKB2, LGALS9, LAMB3, STAT2, MAP3K8, PTPN12, HYOU1, HSD11B1, POLR3E, POU2F2, MMP13, NLRP1, CDA, PRDM1, NFKB1, MICAL2, FN1,
AFAP1, PSIP1, RHOF, MMD, ATP1B1, ITGA5, IRF7, PEDS1-UBE2V1, AMPD3, CXCL5, TUBA1C, STK25, GJB2, PSTPIP2, B4GALT2, IFI27L2, PLEK2, EPHA2, SLC25A37, FAM50A, FST, ANGPTL4, SNAP25, SRSF9, TGFA,
TUBA1B, SQOR, TUFM, CHST2, PPIF, UFD1, CD82, COL12A1, NRCAM, HDAC7, COPG1, GLRX, OAS3, TUBB2A, MTSS1, MICA, NCOA7, IFITM3, RHOC, CORO1A, FDPS, OASL, BTG1, KRT75, SEMA7A,
IFNGR1, TUBA1A, SDC4, APOL1, DDX60, ELOVL1, CORO2A, CFB, FLNB, TRIM25, PTAFR, IKBKE, SPRY4, ANXA6, AFAP1L1, TNFAIP2, HEPHL1, CEBPZ, TDRD7, FGA, CMPK2, SP110, B4GALT1, CXCL6, NFKBIE,
TNFRSF10A, DDX23, PARP9, DUSP1, PARP10, TNFSF14, NAMPT, S100A7A, KCTD11, ADAM8, PDGFB, TRAF3, GOT2, CDH1, TNFAIP1, TRIM16L, LGALS9B, PTPRE, PSMB8, ERRFI1, B2M, VARS1, ZNFX1, IFT81, MAOA,
IL7R, PLAUR, PRELID2, SERPINB1, MRGPRX2, PPP2R1A, SGPP2, TICAM1, GBP3, TUBB4B, STAT1, TNFRSF10D, CFH, ASS1, RRP1, LGALS3BP, ADAR, NEURL1B, TNIP1, LETM1, IFIH1, UPP1, IER3, IFIT3, FXYD5,
LSS, XDH, F3, TYMP, GCN1, HMOX2, SLC11A2, PLA2G4A, ATF4, SBNO2, SLC7A1, TUBB, SOCS3, TUBG1, LYN, APOL2, UCK2, OGDH, NCF2, GBP2, MAP2K1, TLCD3A, KIRREL1, SEMA4B, USP41P,
HERC6, STARD5, PXDN, NFKBIZ, NFYB, OAS1, SLPI, KRT6A, MMP1, EHD1, LDLR, HDGF, IRAK2, IFI44, SLC43A3, P2RY6, ARF4, GJB3, SMARCA1, APOL6, TRIB2, ISG20L2, IRAK3, EPSTI1, MX2,
ADAM28, DTX3L, NEDD9, ALAS1, PNPT1, SMAD3, RND1, HMGCS1, TNFAIP3, MOGS, CTPS1, SLC25A28, KRT6C, NSFL1C, DDR1, CSGALNACT1, IL6, SPRR1A, TAGLN2, PYHIN1, MICB, N4BP1, TNFRSF10C, SIPA1L1, CSRP1,
IFIT1, PNP, FNDC3B, SLFN5, CTSC, ELOA, CCT7, SH3RF2, HIF1A, PDIA5, PARP12, TM4SF20, ENTPD3, TPCN1, CXCL3, OAS2, CCT5, TTC9, RHOV, USP54, MX1, BIK, WNT7A, FLII, PCSK9,
SAT1, MMP10, CXCL1, MAST4, NOP2, ZSWIM4, BMP2, AREG, MSN, NECAP2, OSMR, PKM, IGFBP3, BCL3, MNDA, CDCP1, ZNF319, COL8A1, PAF1, BID, ICAM1, TRIM14, TOR1B, CXCL16, EFNA1,
PTGS2, STAP2, NDRG2, PSMC3, HMGB3, HYI, ZC3H12A, TGM2, GJB4, ANXA8L1, ALDH1A3, MYO10, SRM, BHLHE40, LTBP2, PWP2, C1S, TINF2, STAT5A, CXCL2, RIGI, TRIML2, DKK1, RHCG, LIF,
HIVEP2, DRAM1, KRT6B, IL1RN, TNC, FUT2BP, SAMD9L, EHF, SP100, ZC3H12C, SAMHD1, CYP27B1, ITGB3, USP18, FILIP1, GABRP, ANXA8, AKAP12, HBEGF, LAMC2, FAM167A, S100A7, IFIT1B, DUSP4, MAFF,
MRGPRX3, PSMB9, ANXA1, USB1, PA2G4, PDK4, BCL2A1, KTN1, FUT2, SEMA6A, PDPN, PARP14, OSBP2, VEGFA, HSP90B2P, IFITM2, BLTP2, CSNK1E, ESF1, MUC21, SOD2, SQLE, C1QTNF1, MARCKSL1, FOSL1,
BIRC3, TRIM16, PML, C1R, IFITM1, WWC1, NFKBIA, RANGAP1, PLSCR1, SHMT2, NUCB2, EDN1, PLAT
